# cadmium ion transport

Organism: Saccharomyces cerevisiae S288C
Source: Gene Ontology annotations
Aspect: biological process
Evidence codes: IDA direct assay; IGI genetic interaction; IMP mutant phenotype

The directed movement of cadmium (Cd) ions into, out of or within a cell, or between cells, by means of some agent such as a transporter or pore.

Genes annotated directly (3):
- PCA1 (cation-transporting P-type ATPase PCA1): involved in, IMP PMID:17107946
- BPT1 (ATP-binding cassette bilirubin transporter BPT1): involved in, IDA PMID:12455987
- SMF1 (divalent metal ion transporter SMF1): involved in, IGI with BSD2 PMID:9115231

Further genes annotated to more specific terms (2):
YOR1, YCF1

Identifier: GO:0015691
Synonyms: cadmium transport
Parent terms: is a transition metal ion transport
Child terms with annotated genes: cadmium ion transmembrane transport (4)
